# TCF7L2_MCF-7_hg19_1

Organism: Homo sapiens
Source: Harmonizome dataset ENCODE Transcription Factor Binding Site Profiles
Set type: transcription factor binding site profile
Association: gene-transcription factor binding site profile associations by binding of transcription factor near transcription start site of gene in cell line
Measurement: transcription factor DNA-binding by ChIP-seq

Genes (2310):
AAGAB, AASS, ABCA12, ABCA15P, ABCA5, ABCC11, ABCC2, ABCD2, ABCD3, ABHD13, ABHD2, ACAA1, ACADVL, ACE2, ACO2, ACP3, ACP6, ACSL3, ACTB, ACTR1A, ACVR1C, ADAMTS18, ADAMTS19, ADAMTS9, ADAMTS9-AS2,
ADARB1, ADAT1, ADGRF4, ADGRG6, ADGRV1, ADK, ADSS2, AEBP2, AFTPH, AGFG2, AGPAT1, AGR2, AGTPBP1, AHCY, AHI1, AHI1-DT, AIDA, AIFM1, AJM1, AJUBA, AK3, AKAP13, AKAP19, AKIRIN2, AKR1E2,
AKT1S1, AKT2, ALCAM, ALDH3A1, ALDH3B2, ALDH4A1, ALG10, ALG1L1P, ALG5, ALG9, ALS2, AMDHD1, AMOTL2, ANAPC13, ANG, ANK2, ANKAR, ANKIB1, ANKMY2, ANKRA2, ANKRD1, ANKRD13A, ANKRD23, ANKRD30BL, ANKRD46,
ANLN, ANO6, ANP32A, ANP32B, ANXA1, ANXA2, ANXA2R, ANXA3, AOPEP, AP1S2, AP2A1, AP2B1, AP3M1, AP3M2, AP4B1, AP4E1, AP5M1, APCDD1, APEX1, APIP, APLF, APMAP, APPBP2, APTX, AQP11,
ARHGAP10, ARHGAP12, ARHGAP24, ARHGAP31, ARHGAP32, ARHGAP35, ARHGEF12, ARHGEF26, ARHGEF26-AS1, ARHGEF6, ARID2, ARID3B, ARL14, ARL5B, ARL6IP1, ARL6IP6, ARL8B, ARMCX5, ARMCX5-GPRASP2, ARNT, ARPC1A, ARPC4, ARPC4-TTLL3, ARPP19, ARRDC1-AS1,
ARSB, ARSD, ARSJ, ART5, ASAH2B, ASB16-AS1, ASB3, ASB7, ASF1A, ASIC3, ASS1, ASZ1, ATF1, ATF2, ATG101, ATG13, ATG14, ATG2A, ATG3, ATG4B, ATG9B, ATOH8, ATOSB, ATOX1, ATP13A1,
ATP1B1, ATP1B3, ATP23, ATP5MC2, ATP5MG, ATP5PF, ATP6V1A, ATP6V1G1, ATP6V1H, ATP8A1, ATPSCKMT, ATR, ATRX, ATXN1, ATXN7L3B, AUP1, AURKA, AXIN2, AZIN1, B3GNT3, B3GNT6, BACE1, BAG2, BAHD1, BANF1,
BATF, BAZ1B, BAZ2B, BBS9, BCAS1, BCL11B, BCL6, BCL9L, BCS1L, BDKRB2, BHLHE40, BIN1, BIRC6, BMP2K, BMP5, BMPR2, BMS1, BNC1, BOD1, BPIFA4P, BPIFB2, BPNT1, BRAT1, BRCA2, BRD3OS,
BRD8, BRD9, BROX, BSG, BTG1, BUB3, BZW2, C10orf67, C10orf88, C15orf61, C16orf46, C1GALT1C1, C1orf21, C1orf53, C1orf56, C1QTNF6, C21orf91, C2CD2L, C2CD4A, C2CD5, C5orf34, C6orf132, C6orf62, C9orf152, C9orf40,
C9orf72, C9orf78, CAB39L, CABLES1, CACYBP, CADPS, CALCOCO1, CALCOCO2, CALHM2, CALM2, CALM3, CAMSAP1, CAMSAP2, CAND1, CAPN1, CAPN10, CAPN8, CAPS2, CAST, CASTOR1, CATSPER2P1, CATSPER3, CAVIN1, CBL, CBR4,
CBX5, CBY1, CCAR1, CCDC107, CCDC14, CCDC159, CCDC174, CCDC191, CCDC38, CCDC40, CCDC82, CCDC88A, CCN2, CCN5, CCNB2, CCND1, CCND3, CCNG2, CCNJ, CCNJL, CCNK, CCNP, CCNT1, CCSER2, CCT2,
CCT5, CD164, CD274, CD320, CD46, CD55, CD58, CDADC1, CDC27, CDC50A, CDC5L, CDCA3, CDCA4, CDCA7L, CDH26, CDH3, CDIPT, CDK13, CDK16, CDK17, CDK2, CDK5, CDK5R1, CDK5RAP2, CDK6,
CDK8, CDKN2A, CDKN2AIP, CDKN2B-AS1, CDKN3, CDS1, CEACAM22P, CEBPB, CENATAC, CENPA, CENPE, CENPH, CENPN, CENPO, CENPP, CEP120, CEP15, CEP41, CEP44, CEP57, CEP63, CEP76, CEP89, CEP95, CEP97,
CETN3, CFAP20, CFAP45, CFAP68, CFL2, CGN, CGRRF1, CHCHD5, CHD1L, CHD2, CHEK1, CHML, CHMP4C, CHP1, CHPT1, CHRAC1, CHRNE, CHST11, CHST15, CIAO2A, CIART, CIPC, CISD1, CISH, CKAP5,
CKS1B, CLASP1, CLASP2, CLCN4, CLDN22, CLDN24, CLEC11A, CLIP4, CLK1, CLK2, CLMB, CLOCK, CLPSL2, CLPX, CLSTN2, CLU, CMC2, CMSS1, CNIH1, CNKSR1, CNOT1, CNOT6, CNOT6L, CNOT8, CNPY4,
COA4, COBL, COG3, COL18A1, COL1A2, COL25A1, COL27A1, COL9A3, COLEC12, COMMD6, COPG1, COPS4, COPS5, COQ4, COQ7, COQ8B, COX14, COX20, CPE, CPEB1, CPEB3, CPOX, CPPED1, CPS1, CPSF2,
CPXM1, CRABP2, CRAT, CREB3, CREBBP, CRELD1, CRIP2, CRNDE, CRYZ, CS, CSNK1A1, CSNK1G3, CSNK2A1, CSTF1, CSTPP1, CT62, CTBP2, CTHRC1, CTIF, CUEDC1, CUEDC2, CUL3, CUTA, CWC27, CXCL2,
CXCL9, CXXC1, CXXC5, CYB561, CYB5A, CYB5R4, CYBRD1, CYCS, CYP1B1, CYP24A1, CYP27A1, CYP3A43, CYP4F8, CYP51A1, DAB2, DACH1, DACH2, DAP, DAPP1, DBF4B, DBNL, DBP, DCAF4, DCAF6, DCAKD,
DCLRE1B, DCP1B, DCP2, DCPH1, DCPS, DCUN1D3, DCXR, DDB1, DDB2, DDI2, DDIAS, DDIT3, DDIT4, DDRGK1, DDX20, DDX39A, DDX39B, DDX41, DDX43, DDX5, DECR1, DEGS1, DENND2C, DENND5B, DEPDC4,
DET1, DGAT2, DGKD, DHCR24, DHFR2, DHRS2, DHRS3, DHRS4L1, DHX15, DIAPH1, DIAPH2, DICER1, DICER1-AS1, DIDO1, DIO3, DIPK2A, DIRAS2, DISC1, DISP3, DKFZP434J0226, DKK1, DLG1, DLG4, DLST, DLX3,
DLX5, DMAC2L, DMRT2, DNAAF1, DNAAF11, DNAAF3, DNAJB6, DNAJC15, DNAJC27, DNAJC27-AS1, DNAJC5B, DNAJC7, DNASE1L2, DNMT1, DOCK11, DOCK4, DOK1, DOK7, DOLPP1, DOP1B, DPF3, DPM1, DPP4, DPP9, DRAM1,
DRAXIN, DRC9, DSCAM-AS1, DSP, DTD1, DTNA, DTWD1, DTX3, DUS3L, DUSP10, DUSP16, DUSP19, DUSP2, DUSP4, DUSP6, DUSP7, DVL1, DXO, DYNC1I2, E4F1, EAF2, ECHDC1, EDDM3B, EDEM1, EDN1,
EED, EEF1D, EFCAB13, EFNA1, EFR3B, EGR3, EHD1, EHMT1, EIF1, EIF1AD, EIF2B2, EIF2B4, EIF3B, EIF3E, EIF3H, EIF5, EIF5A, EIF5A2, ELF1, ELF5, ELK4, ELL, ELL3, ELP2, ELP3,
EMSY, ENGASE, ENTPD3-AS1, EPAS1, EPB41L4A-AS1, EPCIP-AS1, EPHA6, EPHB3, EPHB4, EPS15, EPS8, EPS8L2, ERAP2, ERGIC2, ERH, ERLEC1, ERLN, ERP44, ESR1, ESRP1, ESRP2, ESYT2, ETFA, ETNK1, ETNPPL,
ETV2, ETV4, EVI2A, EVI5L, EVPL, EWSR1, EXD1, EXD2, EXD3, EXOC1, EXOC5, EXOSC8, EZH2, F7, FAAP24, FAF1, FAIM, FAM117B, FAM151B, FAM162A, FAM177A1, FAM204A, FAM221A, FAM222A, FAM227B,
FAM3C, FAM43A, FAM47E, FAM53B, FAM53C, FAM76B, FAN1, FANCM, FANK1, FARS2, FAT2, FBXL18, FBXL8, FBXO16, FBXO24, FBXO33, FBXO48, FBXO8, FDFT1, FDXACB1, FFAR2, FGF18, FGFBP3, FHIP2B, FHOD1,
FIGN, FIGNL1, FIRRM, FKBP14, FKBP3, FKBP4, FLCN, FLJ13224, FLJ46066, FLVCR2, FMC1, FMN1, FMNL2, FMO9P, FNBP1L, FNBP4, FNIP1, FOS, FOSB, FOSL2, FOXA1, FOXA3, FOXJ3, FOXK1, FPGT,
FPGT-TNNI3K, FRAS1, FREM2, FRMD5, FRS2, FRY, FTL, FTSJ1, FUBP1, FUNDC2, FUT2BP, FUT4, FUT8, FUZ, FZD1, FZD9, GABPA, GABPB1, GABPB1-IT1, GABRB2, GADD45G, GALE, GALNT12, GALNT4, GAPDHS,
GAR1, GAS2L1, GATA6, GBA1, GBA1LP, GDF11, GDF9, GDPD1, GET3, GFM1, GFM2, GGH, GID8, GIN1, GLA, GLDC, GLRX2, GLUL, GLYCTK, GLYR1, GMFB, GNA12, GNA13, GNAI3, GNB2,
GNG10, GNPNAT1, GOLGA4, GOLGA5, GOLGA6L5P, GORAB, GOSR2, GPAT4, GPATCH2, GPD1L, GPER1, GPNMB, GPR107, GPR135, GPR153, GPR87, GPRC5A, GPX5, GRAMD1A, GRB2, GREB1, GRHL2, GRIPAP1, GSE1, GSK3A,
GSK3B, GSN, GSPT1, GSS, GSTA4, GSTP1, GTF2F2, GTF2I, GTF2IRD1, GTPBP8, GTSF1L, GUK1, GULP1, H1-3, H2AC11, H2AC7, H2AC8, H2AX, H2AZ1, H2BC10, H2BC11, H2BC8, H3-3B, H3C4, H3C6,
H3C8, H4C16, H4C5, H4C8, HABP2, HACD2, HARBI1, HAUS8, HCCAT5, HCFC1, HCG18, HCN2, HDAC2, HDAC7, HDAC8, HDDC3, HEBP2, HECTD1, HECTD4, HECW2, HELB, HELQ, HERC2P2, HES1, HEXB,
HEXIM1, HEXIM2, HIF1A-AS2, HINT3, HIP1R, HIVEP1, HLA-DRB6, HLA-E, HLTF, HMBOX1, HMCN1, HMGN1, HMMR, HNRNPA0, HNRNPA1, HNRNPA1P10, HNRNPA3, HNRNPD, HNRNPH2, HNRNPH3, HNRNPK, HNRNPLL, HNRNPUL1, HNRNPUL2, HNRNPUL2-BSCL2,
HOMEZ, HPS3, HROB, HS2ST1, HS3ST3B1, HS6ST2, HS6ST3, HSD17B11, HSD17B12, HSDL1, HSF2BP, HSPA4, HSPA8, HSPB1, HSPB6, HTRA2, HYKK, ID1, ID2, IDH1, IDI1, IER5L, IFFO1, IFRD1, IFT46,
IFT52, IFT88, IGBP1, IGFBP5, IGFL4, IGSF3, IGSF9, IKBKE, IKBKG, IL11RA, IL22RA2, IL24, IMMT, INCENP, INF2, ING1, ING3, INKA2, INO80C, INSIG1, INSL4, INTS10, INTS4, INTS6L, INTS9,
INVS, IPMK, IQCB1, IQCH, IRAK1BP1, IRAK4, IRF2, ISCA1, ISG20, ISL1, ISL2, ISM2, IST1, ISY1, ISY1-RAB43, ITGA2, ITGB1, ITGB2, ITGB8, ITPKC, IWS1, JAG1, JAK2, JDP2, JMJD6,
JMY, JPT2, JPX, JRKL, KAAG1, KANK1, KANSL1L, KAT5, KAT6A, KATNB1, KBTBD2, KBTBD6, KBTBD8, KCMF1, KCNE3, KCNG3, KCNH8, KCNJ13, KCNK1, KCNK15, KCNK2, KCNV1, KCTD11, KCTD15, KCTD3,
KDM3A, KDM3B, KDM7A, KDM8, KDSR, KEAP1, KHDRBS3, KIAA0586, KIAA0753, KIF13A, KIF16B, KIF20A, KIF23, KIF2A, KIF5B, KIFAP3, KIT, KITLG, KLC1, KLF10, KLF4, KLF6, KLF7, KLHDC10, KLHL26,
KLHL28, KLHL41, KLHL5, KLK6, KLLN, KMO, KMT2E, KMT5C, KNL1, KNSTRN, KPNA6, KRABD5, KRIT1, KRT10-AS1, KRT18, KRT71, KRT80, KRTAP3-1, KRTAP3-2, KRTAP5-10, KTI12, L2HGDH, LAMC1, LAMP2, LAMP3,
LAMTOR2, LANCL1, LARGE2, LARP1, LARP4, LCA5, LCMT1, LDLRAD1, LDLRAD3, LEF1, LEMD3, LEO1, LETM2, LGALS8, LGMN, LGR5, LHFPL2, LHFPL4, LHX4, LIG4, LIN54, LIN7A, LIN9, LINC00111, LINC00112,
LINC00160, LINC00161, LINC00189, LINC00273, LINC00339, LINC00479, LINC00652, LINC00862, LINC01465, LINC01555, LINC01816, LINC01963, LINC02817, LINC03033, LINC03042, LINS1, LMAN1, LMBR1, LMCD1, LMLN, LOC100128361, LOC100130264, LOC100130880, LOC100131496, LOC100134368,
LOC100270746, LOC100270804, LOC100287944, LOC100288748, LOC100288846, LOC100289511, LOC100499489, LOC100505782, LOC100506023, LOC100506713, LOC100506804, LOC100507250, LOC100507564, LOC100630918, LOC113230, LOC143666, LOC148696, LOC148709, LOC150776, LOC155060, LOC256880, LOC284344, LOC284632, LOC344967, LOC374443,
LOC440600, LOC643441, LOC643770, LOC644961, LOC645752, LOC647323, LOC728613, LOC90246, LRCH4, LRIG2, LRP1, LRP2, LRP6, LRRC28, LRRC40, LRRC41, LRRC49, LRRC58, LRRIQ3, LSG1, LSM14A, LSMEM1, LSR, LUC7L2, LURAP1L,
LY6S-AS1, LYPD1, LYPD3, LYRM1, LYRM4, LYSMD1, MAB21L4, MACC1, MACIR, MAD2L2, MADD, MAF, MAFA, MAGED2, MAGOH, MAL2, MALAT1, MAML1, MAN1A1, MANF, MANSC4, MAOB, MAP1B, MAP3K1, MAP3K5,
MAP3K7, MAP3K9, MAP4K4, MAPKAPK3, MAPKBP1, MAPRE1, MARCHF10, MARCHF5, MARCKSL1, MAT2A, MATCAP2, MBD6, MBOAT2, MBOAT7, MC1R, MCAT, MCFD2, MCTS1, MDC1, MDH1, MDM4, ME3, MED1, MED14, MED30,
MEGF9, MEIS1, MEIS2, MESD, MESP1, MESP2, METTL13, METTL16, METTL18, METTL21A, METTL23, METTL4, MFAP3L, MFAP4, MFSD6, MGC12916, MGP, MGRN1, MGST2, MGST3, MIA2, MINDY2, MIOS, MIOX, MIR1247,
MIR1292, MIR147B, MIR148A, MIR196B, MIR203A, MIR203B, MIR22HG, MIR296, MIR298, MIR3165, MIR3175, MIR3185, MIR3193, MIR3650, MIR3654, MIR3678, MIR378D2, MIR3913-1, MIR3913-2, MIR3926-1, MIR3926-2, MIR3936HG, MIR4258, MIR4328, MIR4429,
MIR4434, MIR4442, MIR4461, MIR4469, MIR4472-2, MIR4492, MIR4505, MIR4634, MIR4646, MIR4648, MIR4708, MIR4713, MIR4729, MIR4734, MIR4738, MIR4756, MIR4761, MIR4781, MIR4784, MIR4790, MIR4792, MIR504, MIR548AD, MIR548H2, MIR548H4,
MIR563, MIR589, MIR615, MIR661, MIR933, MIR935, MIRLET7I, MISP, MIX23, MLLT10, MLLT10P1, MLLT6, MNMIP1, MNT, MNX1, MOB4, MOCS3, MORC4, MOSPD3, MPC2, MPHOSPH6, MPP4, MPRIP, MRAS, MREG,
MRPL16, MRPL46, MRPL47, MRPL52, MRPS11, MRPS14, MRPS18C, MRPS23, MRPS27, MRTFA, MS4A7, MSL3, MSRB1, MT1X, MT2A, MTCH2, MTCL1, MTF2, MTMR14, MTMR6, MTR, MTRFR, MTSS2, MTX3, MXI1,
MYADM, MYBBP1A, MYC, MYCL, MYD88, MYH7B, MYL12A, MYL12B, MYLIP, MYLK-AS1, MYO10, MYO1B, MYO5A, MYO6, MYO9B, MYORG, MYRIP, MZT2A, N4BP1, N4BP2, NAA50, NAAA, NAALADL2, NAB1, NAMPT,
NANP, NARF, NATD1, NBPF1, NBPF3, NCBP2, NCMAP, NCOA3, NCOA5, NDC1, NDC80, NDNF, NDRG2, NDUFA11, NDUFB1, NDUFB11, NDUFB5, NDUFB9, NDUFS8, NDUFV1, NEAT1, NECTIN3, NECTIN3-AS1, NEK2, NELFA,
NELFCD, NEU1, NFATC4, NFE2L2, NFKBIZ, NFYC, NGLY1, NGRN, NHSL1, NIBAN2, NIPSNAP1, NKD1, NKIRAS1, NKIRAS2, NKTR, NKX6-1, NMI, NMT1, NOA1, NOCT, NODAL, NOG, NOL8, NOP14-AS1, NOP56,
NOS1AP, NOXA1, NPNT, NPTX1, NR1D1, NR1D2, NR2F1, NR2F2, NR4A2, NR6A1, NRAD1, NRARP, NRBP1, NRK, NRP2, NSA2, NSG2, NSMCE3, NSUN3, NT5DC3, NUAK2, NUCKS1, NUDCD2, NUDT13, NUDT15,
NUDT3, NUF2, NUP107, NUP155, NUP160, NUP214, NUP42, NUP88, NUP98, NXF1, NXT1, OAS1, OAZ2, OGA, OGDH, OGG1, OGT, OLMALINC, OMA1, OPA3, OR7A10, ORC2, OS9, OSBPL1A, OSBPL6,
OSGEP, OSGIN1, OSGIN2, OSTC, OTUD1, OTUD5, OVOL2, OXSM, OXSR1, PA2G4P4, PAAF1, PABPC4L, PACSIN2, PAFAH1B3, PAICS, PAIP2B, PANK1, PANX1, PAPOLA, PARD6B, PARK7, PASK, PATJ, PATL1, PAXBP1,
PBLD, PCBP1, PCBP1-AS1, PCBP2, PCBP3, PCDHA5, PCDHB4, PCNP, PCNX4, PCSK9, PDCD10, PDCD6, PDCL, PDCL3, PDE4A, PDE6D, PDGFB, PDHB, PDHX, PDIA3, PDIA4, PDLIM5, PDP1, PDXDC1, PDZK1,
PEMT, PEX1, PEX12, PEX13, PFDN4, PFKFB2, PFKFB3, PGAP1, PGAP2, PGAP6, PGM2L1, PGR, PHACTR1, PHB1, PHF5A, PHF6, PHLDA1, PHLDB3, PHOSPHO1, PHRF1, PHTF2, PIGM, PIK3C2G, PIM1, PIM2,
PIN4, PIP4P1, PIP5K1A, PITHD1, PKIA, PKIG, PKM, PKMYT1, PKP1, PKP2, PLBD2, PLCE1, PLCG1, PLD1, PLD2, PLEKHA5, PLEKHA7, PLEKHA8, PLEKHA8P1, PLEKHB2, PLEKHF2, PLEKHO2, PLGRKT, PLOD2, PLPP2,
PLPP6, PLPPR1, PLTP, PLXDC2, PMEL, PMVK, PNN, POC1B, POC1B-GALNT4, POGK, POLG, POLG2, POLR1A, POLR1G, POLR2A, POLR2B, POLR2D, POLR3C, PPAT, PPDPF, PPID, PPIH, PPIL4, PPM1D, PPM1K,
PPP1R12B, PPP1R13L, PPP1R3D, PPP1R3E, PPP1R3F, PPP1R7, PPP2R3C, PPP2R5B, PPP2R5E, PPP4R2, PPP5C, PPP6R3, PQBP1, PRAC2, PRC1, PRCP, PRDX2, PRDX5, PRDX6, PRKAA1, PRKAB2, PRKAG2, PRKAR1A, PRKCI, PRKRIP1,
PRKX, PRMT1, PRORP, PROSER3, PRPF38B, PRPF40A, PRPF8, PRPS1, PRPS2, PRR11, PRR15, PRR15L, PRR18, PRR19, PRRC1, PRSS41, PSD3, PSMA6, PSMB1, PSMB4, PSMB7, PSMC6, PSMD14, PSMD8, PSMG3,
PTCD2, PTCD3, PTEN, PTGES, PTGFRN, PTGR1, PTPA, PTPN13, PTPRE, PTPRH, PTRHD1, PUM3, PURB, PUS10, PUS7L, PWWP2A, PYGO1, PYM1, QPCTL, QTRT2, RAB11FIP3, RAB12, RAB3GAP1, RAB3IP, RAB5A,
RAB5IF, RAB7A, RAB8A, RABEP2, RABEPK, RABGAP1, RACGAP1, RAD17, RALGPS2, RAMP1, RANBP10, RAP1GDS1, RAP2B, RAPGEF5, RAPGEF6, RAPH1, RASAL1, RASAL2, RASSF5, RAVER1, RBBP5, RBBP6, RBBP8NL, RBBP9, RBL2,
RBM10, RBM15, RBM25, RBM39, RBM41, RBM47, RBM48, RBM6, RBPJ, RBSN, RCOR3, RDH13, RDH16, RDX, RELL1, REPIN1, REREP3, RERG, RESF1, REV3L, RFC3, RFESD, RFX1, RFX3, RGS5,
RHBDD3, RHBDF2, RHEBL1, RHOBTB3, RHOC, RIC8B, RIPK4, RLIG1, RLIM, RMI1, RMND1, RMND5B, RMRP, RNASE4, RNASEH1, RNASEK, RNASEK-C17orf49, RNF115, RNF125, RNF138, RNF168, RNF19A, RNF19B, RNF2, RNF216,
RNF223, RNF24, RNF34, RNF43, RNF44, RNF5P1, RNFT1, RNFT2, RNGTT, RNPS1, RNU4ATAC, ROBO2, ROCK1P1, ROCK2, ROPN1B, RP1L1, RP9P, RPAIN, RPF1, RPIA, RPL13A, RPL13AP5, RPL15, RPL21, RPL21P28,
RPL22, RPL30, RPL32, RPL34, RPL37, RPLP1, RPRD2, RPS11, RPS27, RPS6KA5, RPS8, RRBP1, RRP15, RRP1B, RSBN1, RSRC1, RTCB, RTKN, RUNDC3B, RUNX1-IT1, S100A10, SACK1A, SALL4, SAMD13, SAMD15,
SAMHD1, SAP18, SARM1, SARS1, SASH1, SASS6, SAT2, SCAF11, SCARA3, SCARB2, SCARNA2, SCARNA27, SCARNA6, SCFD2, SCG2, SCMH1, SCML1, SCNM1, SCRT2, SCYL2, SCYL3, SDAD1, SDCBP, SDK1, SEC22B,
SEC22C, SEC24C, SELENBP1, SELENOF, SELENOP, SEMA3C, SEMA4G, SEPHS2, SEPSECS, SEPTIN12, SERF2, SERPINA1, SERPINA3, SERPINB1, SERPINI1, SETD3, SETD5, SETDB2, SFN, SGF29, SGK3, SGMS2, SGPL1, SGPP1, SH2B1,
SH2D4A, SH3BGRL2, SH3RF2, SH3TC2, SHC1, SHC3, SHCBP1L, SHMT1, SIAH1, SIDT2, SIGLEC5, SIKE1, SINHCAF, SIRT4, SIX2, SKA2, SLC10A5, SLC11A2, SLC13A2, SLC13A4, SLC16A5, SLC19A2, SLC22A5, SLC25A10, SLC25A14,
SLC25A24, SLC25A28, SLC25A36, SLC25A38, SLC25A45, SLC25A51, SLC26A1, SLC2A4, SLC30A1, SLC30A4, SLC30A6, SLC35A2, SLC35A5, SLC35D1, SLC35E2A, SLC35E2B, SLC35E4, SLC37A3, SLC38A2, SLC39A9, SLC45A4, SLC46A3, SLC4A2, SLC61A1, SLC6A9,
SLC7A11, SLC7A6, SLC9B2, SLX4, SMAD3, SMAD5, SMAD5-AS1, SMAD6, SMAGP, SMARCA4, SMARCC1, SMC2, SMC3, SMG1, SMIM13, SMIM29, SMPD1, SMPD3, SMPDL3A, SMURF2, SNAI2, SNAPC3, SNAPC4, SNHG29, SNHG7,
SNORA11B, SNORA13, SNORA14B, SNORA17A, SNORA17B, SNORA50C, SNORA7A, SNORD104, SNORD110, SNORD114-1, SNORD114-2, SNORD114-3, SNORD35B, SNORD45B, SNORD46, SNORD49A, SNORD49B, SNORD55, SNORD63, SNRPA1, SNRPC, SNRPD2, SNU13, SNX1, SNX13,
SNX15, SNX16, SNX17, SOCS2, SORBS1, SOS1, SOX12, SP5, SPAG9, SPAST, SPATA12, SPATA17, SPATA2, SPC24, SPINK4, SPNS1, SPPL2A, SPRED2, SPRING1, SPRR1A, SPTSSB, SRD5A3, SREK1IP1, SRFBP1, SRGAP3,
SRI, SRP54, SRSF1, SRSF11, SRSF3, SRSF5, SRSF6, SRSF7, SSBP1, SSBP3, SSR2, SSR3, SSR4P1, ST20, ST20-AS1, ST20-MTHFS, ST3GAL1, ST6GAL1, ST7, ST7-AS1, ST7-OT4, ST8SIA4, STARD4, STAT6, STC2,
STIL, STIP1, STK17A, STK3, STK35, STKLD1, STMN3, STPG2, STRA8, STRN, STS, STX16, STX16-NPEPL1, STX17, STX19, STX6, SUCLA2, SUFU, SULF2, SULT2B1, SUPT4H1, SURF4, SUV39H2, SWSAP1, SWT1,
SYBU, SYMPK, SYNCRIP, SYNGAP1, SYPL1, SYTL5, SYVN1, SZRD1, TACO1, TACSTD2, TADA3, TAF15, TAF6, TAF8, TAF9, TAGLN2, TAOK3, TAS2R13, TASP1, TATDN1, TATDN2, TAX1BP1, TBC1D16, TBC1D17, TBC1D2,
TBC1D23, TBC1D24, TBC1D4, TBCD, TBL1X, TBL1XR1, TBP, TBR1, TBX3, TCEAL1, TCEAL3, TCEANC, TCEANC2, TCF3, TCF7, TCF7L2, TCHHL1, TCL1B, TCOF1, TCP11L1, TEC, TEDC1, TENT2, TENT4A, TENT5B,
TENT5C, TES, TFF1, TGFBR2, TGS1, THAP1, THAP10, THAP4, THAP9, THBS1, TIAL1, TIAM1, TIGAR, TIGD5, TIMCC, TIMM17B, TIMM50, TIMM9, TIMMDC1, TINF2, TIPARP, TIPARP-AS1, TIRAP, TJP1, TJP2,
TKFC, TLE3, TLE6, TLK2, TLN1, TM4SF19, TM4SF19-DYNLT2B, TMBIM6, TMCO6, TMED6, TMED8, TMED9, TMEM105, TMEM106B, TMEM123, TMEM128, TMEM140, TMEM161A, TMEM165, TMEM167A, TMEM168, TMEM177, TMEM185B, TMEM187, TMEM192,
TMEM205, TMEM212, TMEM222, TMEM229A, TMEM260, TMEM268, TMEM33, TMEM41A, TMEM41B, TMEM51, TMEM51-AS1, TMEM59, TMEM60, TMEM65, TMEM67, TMEM68, TMOD1, TMOD3, TMPRSS4, TMSB4X, TMTC2, TMUB2, TMX4, TNFRSF11B, TNFRSF19,
TNFRSF21, TNFSF15, TNIP3, TNK2, TNPO2, TNRC18, TOGARAM1, TOM1L1, TOMM20, TOP2B, TOPORS, TP53, TP53BP1, TP53RK, TP63, TPD52L1, TPD52L2, TPM3, TRA2B, TRADD, TRAF3IP2-AS1, TRAF4, TRIB1, TRIB3, TRIM24,
TRIM25, TRIM33, TRIM37, TRIM9, TRIO, TRIP11, TRIP13, TRIQK, TRMT112, TRMT13, TRMT1L, TRPS1, TRUB2, TSEN34, TSHZ1, TSKU, TSLIG3C, TSNAXIP1, TSPAN13, TSPAN5, TSPEAR, TSPYL5, TTC1, TTC17, TTC23,
TTC38, TTC7A, TTLL7, TUBA1A, TUBA1C, TUBB3, TUBGCP5, TUT1, TXLNG, TXNDC17, TYW3, UACA, UBA2, UBA3, UBALD2, UBB, UBE2A, UBE2D2, UBE2I, UBE2Q2, UBE2S, UBE2T, UBL5, UBL7, UBN1,
UBN2, UBQLN1, UBQLN4, UBR4, UBTF, UCHL3, UFL1, UGGT2, UGT2B15, UIMC1, ULK4, UNC45A, UNK, UPK1A, UQCRB, UQCRC2, UQCRH, UQCRQ, USF1, USP15, USP20, USP3, USP31, USP36, USP45,
USP49, USP5, USP8, USP9X, USPL1, UTP14A, UTP15, UTP25, UVRAG, UXT, VGLL4, VIPR1, VMAC, VPS11, VPS13C, VPS26C, VPS33B, VPS45, VPS50, VRK2, VTI1B, VTN, VWCE, WARS2, WASF2,
WBP4, WDPCP, WDR33, WDR43, WDR5B, WDR74, WDR81, WDR91, WIF1, WRAP53, WRAP73, WSB2, WWP1, WWTR1-AS1, XG, XGY2, XIAP, XK, XKRX, XPO1, XRCC4, YAF2, YAP1, YBX2, YEATS2,
YOD1, ZBED5, ZBTB10, ZBTB11, ZBTB26, ZBTB33, ZBTB4, ZBTB6, ZBTB7B, ZC2HC1C, ZCCHC12, ZCCHC14, ZCCHC3, ZDHHC2, ZDHHC5, ZFAND3, ZFAT, ZFHX3, ZFP37, ZFPM1, ZG16, ZHX1, ZHX1-C8orf76, ZKSCAN1, ZKSCAN5,
ZMIZ1, ZMPSTE24, ZNF107, ZNF142, ZNF204P, ZNF219, ZNF230, ZNF248, ZNF277, ZNF281, ZNF284, ZNF292, ZNF300, ZNF302, ZNF324, ZNF335, ZNF33A, ZNF33B, ZNF350, ZNF391, ZNF395, ZNF428, ZNF430, ZNF432, ZNF44,
ZNF441, ZNF443, ZNF444, ZNF449, ZNF451, ZNF484, ZNF485, ZNF503, ZNF503-AS1, ZNF503-AS2, ZNF507, ZNF516, ZNF526, ZNF563, ZNF567, ZNF568, ZNF569, ZNF570, ZNF583, ZNF585A, ZNF585B, ZNF589, ZNF613, ZNF614, ZNF615,
ZNF641, ZNF646, ZNF668, ZNF669, ZNF675, ZNF688, ZNF689, ZNF703, ZNF706, ZNF747, ZNF750, ZNF768, ZNF775, ZNF780B, ZNF787, ZNF793, ZNF799, ZNF81, ZNF815P, ZNF816, ZNF816-ZNF321P, ZNF823, ZNF827, ZNF829, ZNF836,
ZNF837, ZNF850, ZNF862, ZNF92, ZNRF3, ZSCAN22, ZSCAN9, ZSWIM6, ZWINT, ZYG11A
